GO term: protein phosphatase type 1 complex
Species: Canis lupus familiaris
Database: Gene Ontology annotations
Description: A protein complex that possesses magnesium-dependent protein serine/threonine phosphatase (AMD phosphatase) activity, and consists of a catalytic subunit and one or more regulatory subunits that dictates the phosphatase's substrate specificity, function, and activity.
Identifier: GO:0000164
Parent terms: is a protein serine/threonine phosphatase complex; part of cytoplasm
Child terms with annotated genes: PTW/PP1 phosphatase complex (9)
Aspect: cellular component
Evidence codes: IBA biological aspect of ancestor; IEA electronic annotation

Genes annotated directly (1):
- PPP1R3B (protein phosphatase 1 regulatory subunit 3B): part of, IEA; IBA

Genes annotated directly: part of, IBA; IEA (8):
- A0A8I3P812
- PPP1R15A (protein phosphatase 1 regulatory subunit 15A)
- PPP1R15B (protein phosphatase 1 regulatory subunit 15B)
- PPP1R3A (protein phosphatase 1 regulatory subunit 3A)
- PPP1R3C (protein phosphatase 1 regulatory subunit 3C)
- PPP1R3D (protein phosphatase 1 regulatory subunit 3D)
- PPP1R3E (protein phosphatase 1 regulatory subunit 3E)
- PPP1R3F (protein phosphatase 1 regulatory subunit 3F)

Genes annotated directly: part of, IEA (6):
- HRAS (HRas proto-oncogene, GTPase)
- KRAS (KRAS proto-oncogene, GTPase)
- MRAS (muscle RAS oncogene homolog)
- NCK1 (NCK adaptor protein 1)
- PPP1CA (protein phosphatase 1 catalytic subunit alpha)
- SHOC2 (SHOC2 leucine rich repeat scaffold protein)

Further genes annotated to more specific terms (8):
A0A8I3MLK6, A0A8I3QRP8, LOC100684762, LOC488909, PPP1CB, PPP1CC, PPP1R10, WDR82
